brush border membrane
Rattus norvegicus, Gene Ontology annotations

The portion of the plasma membrane surrounding the brush border.

Identifier: GO:0031526
Parent terms: is a cell projection membrane; part of brush border; part of apical plasma membrane
Aspect: cellular component
Evidence codes: IBA biological aspect of ancestor; IDA direct assay; IEA electronic annotation; ISO sequence orthology; ISS sequence or structural similarity

Genes annotated directly (56):
- Slc34a1 (solute carrier family 34 member 1): located in, IDA PMID:19493963; IDA PMID:8691716; IDA PMID:9058191
- Slc5a6 (solute carrier family 5 member 6): located in, IDA PMID:12620923
- Rapgef3 (Rap guanine nucleotide exchange factor 3): located in, IDA PMID:18495799
- Pth1r (parathyroid hormone 1 receptor): located in, IDA PMID:12647298
- Slc9a3 (solute carrier family 9 member A3): is active in, IBA | located in, IDA PMID:15238256; ISO
- Cdhr5 (cadherin-related family member 5): located in, ISS; IEA; ISO
- Slc75a1 (solute carrier family 75 member 1): is active in, IBA | located in, ISO
- Anpep (alanyl aminopeptidase, membrane): located in, IDA PMID:12110004
- Si (sucrase-isomaltase): located in, IDA PMID:3287954; IDA PMID:8410378
- Pex19 (peroxisomal biogenesis factor 19): located in, IDA PMID:14558883
- Folr1 (folate receptor alpha): located in, IDA PMID:8447363
- Plb1 (phospholipase B1): is active in, IBA | located in, IDA PMID:1716922; IDA PMID:8117729
- Abcb1a (ATP binding cassette subfamily B member 1A): located in, IDA PMID:26367854
- Slc26a3 (solute carrier family 26 member 3): located in, IDA PMID:11875004
- Shank2 (SH3 and multiple ankyrin repeat domains 2): located in, IDA PMID:15917299
- Cd36l1 (CD36 molecule like 1): located in, IDA PMID:21610069; ISO
- Lrp2 (LDL receptor related protein 2): located in, IDA PMID:12724130; IDA PMID:17453355; IDA PMID:6752952; IEA; 1 more
- Atp8b1 (ATPase phospholipid transporting 8B1): located in, IDA PMID:11584374
- Ace (angiotensin I converting enzyme): located in, IDA PMID:2827504
- Naglt1 (Na+ dependent glucose transporter 1): located in, IDA PMID:12590146
- Aqp7 (aquaporin 7): located in, IDA PMID:10940724
- Gna12 (G protein subunit alpha 12): is active in, IBA | located in, IDA PMID:12623966; IEA
- Slc34a2 (solute carrier family 34 member 2): located in, IDA PMID:18586044
- Cybrd1 (cytochrome b reductase 1): is active in, IBA | located in, ISS; IEA; ISO
- Kcnk1 (potassium two pore domain channel subfamily K member 1): located in, IDA PMID:9843722
- Hsp90ab1 (heat shock protein 90 alpha family class B member 1): located in, IDA PMID:15497505
- LOC134486712 (platelet glycoprotein 4-like): located in, IDA PMID:21610069; ISO
- Slc3a1 (solute carrier family 3 member 1): is active in, IBA | located in, IEA; ISO
- Amn (amnion associated transmembrane protein): located in, IDA PMID:17990981
- Pemt (phosphatidylethanolamine N-methyltransferase): located in, IDA PMID:17614848
- Slc7a9 (solute carrier family 7 member 9): located in, ISS; IEA; ISO
- Gna13 (G protein subunit alpha 13): is active in, IBA | located in, IDA PMID:12623966; IEA
- Slc20a2 (solute carrier family 20 member 2): located in, IDA PMID:19073637; IDA PMID:20526720
- Slc6a19 (solute carrier family 6 member 19): is active in, IBA | located in, IEA; ISO
- Slc19a1 (solute carrier family 19 member 1): located in, IDA PMID:23287122
- Aqp8 (aquaporin 8): located in, IDA PMID:18059526
- Hsp90aa1 (heat shock protein 90 alpha family class A member 1): located in, IDA PMID:15497505
- Atp6v0a4 (ATPase H+ transporting V0 subunit a4): is active in, IBA | located in, IEA; ISO
- Slc6a14 (solute carrier family 6 member 14): located in, IDA PMID:17006743
- Drd5 (dopamine receptor D5): located in, IDA PMID:12623966; ISO
- Slc5a1 (solute carrier family 5 member 1): located in, IDA (part of enterocyte; part of small intestine) PMID:14986005; IDA PMID:17272350
- Slc34a3 (solute carrier family 34 member 3): located in, IDA PMID:11880379; IDA PMID:16985216; ISO
- Slc5a2 (solute carrier family 5 member 2): located in, IDA PMID:14506074
- Ptger3 (prostaglandin E receptor 3): located in, IDA PMID:15292051
- Pik3cb (phosphatidylinositol-4,5-bisphosphate 3-kinase, catalytic subunit beta): located in, IDA PMID:11931646
- Prkcb (protein kinase C, beta): located in, IDA PMID:17272350
- Mttp (microsomal triglyceride transfer protein): located in, IDA PMID:15383310
- Npc1l1 (NPC1 like intracellular cholesterol transporter 1): located in, IDA PMID:15777641
- Atp7a (ATPase copper transporting alpha): located in, IDA PMID:16081413
- Cd36 (CD36 molecule): located in, IDA PMID:21610069; ISO
- Pcmt1 (protein-L-isoaspartate (D-aspartate) O-methyltransferase 1): located in, IDA PMID:7639720
- Abcc2 (ATP binding cassette subfamily C member 2): located in, IDA PMID:16899240
- Slc46a1 (solute carrier family 46 member 1): located in, IDA PMID:23287122
- Cubn (cubilin): located in, IDA PMID:12724130; IDA PMID:17990981
- Enpep (glutamyl aminopeptidase): located in, IDA PMID:12110004
- Slc2a2 (solute carrier family 2 member 2): located in, IDA PMID:17272350

Genes annotated directly: located in, IEA; ISO (7):
Cdhr2, Slc17a4, Trpm6, Cltrn, Slc27a4, Ace2, Slc26a6

Genes annotated directly: located in, ISO (15):
- Itln1 (intelectin 1)
- Slc7a11 (solute carrier family 7 member 11)
- Nherf1 (NHERF family PDZ scaffold protein 1)
- B4galt1 (beta-1,4-galactosyltransferase 1)
- Slc28a2 (solute carrier family 28 member 2)
- Lima1 (LIM domain and actin binding 1)
- Ca4 (carbonic anhydrase 4)
- Slc22a5 (solute carrier family 22 member 5)
- Slc6a20b (solute carrier family 6 member 20b)
- Slc28a3 (solute carrier family 28 member 3)
- Slc6a20a (solute carrier family 6 member 20a)
- Slc6a18 (solute carrier family 6 member 18)
- Pld2 (phospholipase D2)
- Slc11a2 (solute carrier family 11 member 2)
- Slc28a1 (solute carrier family 28 member 1)

Genes annotated directly: located in, ISS; ISO (5):
- Abcg2 (ATP binding cassette subfamily G member 2)
- Aqp1 (aquaporin 1)
- Pdzk1 (PDZ domain containing 1)
- Slc22a12 (solute carrier family 22 member 12)
- Slc26a4 (solute carrier family 26 member 4)
